HPAC
Homo sapiens, Harmonizome dataset Klijn et al., Nat. Biotechnol., 2015 Cell Line Gene Expression Profiles

Set type: cell line
Association: gene-cell line associations by differential expression of gene across cell lines
Measurement: gene expression by RNA-seq

High expression (506):
POLB, RNF39, FLNB-AS1, FLNB, TCF20, PSCA, NUDT4B, NIPAL1, CMTM7, DDX60L, MIR4709, SGPL1, MINDY2, CYP2S1, ANTXR2, TMBIM1, GNE, NPC2, LOC338667, ELOVL1, PDLIM5, XRCC4, SLMAP, ZDHHC6, UST,
LIPH, ADAM9, CARD6, AAK1, CDON, FOSB, FLJ32255, LOC100506674, SLC45A3, LCA5, FOS, NMU, PKN2, GPRC5A, MUC4, INPP4B, KCNMB4, CDC25C, NIPBL, SH3D19, A4GALT, PMS2P9, PLAT, ADAM10, CLOCK,
ARHGEF28, NR2C1, HOXA3, LCLAT1, TIGD2, VANGL1, TOB2, BTBD8, ERMP1, S100A4, FBXO34, HMGCS1, ANKRD50, INSIG2, FAM149B1, PTTG1IP, ZFP36, APOBEC3A, ACER2, TMEM184B, TEF, APOBEC3B, MT-TA, TJP2, EPHA4,
PODXL, ORMDL2, AMIGO2, CDC14B, APOL6, SLK, CHST6, EPB41L1, SH3RF1, BMP4, NET1, RTKN2, TM2D2, YIF1B, DNAL4, LRRC8A, EZR, TARS1, SEMA3A, TNFRSF21, FOXC1, NR1D2, VILL, TCF7L2, B3GNT2,
MTAP, EGR1, CEP72, KLF11, SCNN1A, ACVR2A, TXN, ATPSCKMT, NUDT4, C4orf36, LGMN, ABTB1, CACUL1, STEAP2, MT-TC, C1orf116, MUC1, ESYT2, C19orf33, GPAT2, DUOX1, PRO0611, SLC9B2, NFE2L3, REEP3,
PTBP3, MT-TY, PRKAA1, NYNRIN, RICTOR, IGFBP6, EPHA2, KLF4, SGMS2, SNORD42A, CHMP2B, PLXNB2, SYPL1, NOS1AP, ALDH3A2, RSPH3, LSR, CRIPAK, SPNS2, VSIR, EXOC1, ZC2HC1A, WDR70, PHC1, SCARNA10,
MAML2, TSNARE1, DTX2P1-UPK3BP1-PMS2P11, PDE12, MIR4315-1, GRAMD2B, STEAP1, SKAP2, PER3, TMBIM6, PRR14L, IER5L, DHRS3, PAIP1, ARHGAP32, BLTP1, G2E3, ESAM, ARHGAP42, SREBF2, GTF2B, CHKA, SNORD18A, RHPN2, GALNT3,
ARAP2, RHBDL2, PRR34-AS1, FRYL, TSPAN1, SLC16A5, PLAC8, MT-TL1, JADE2, DNAH5, LMO7, GNG10, OCIAD2, TMEM165, DNAJC25-GNG10, CERS6, GCC2, RNPEPL1, MT-TN, MST1R, TMC4, PRAG1, NUP50, L3MBTL3, C1orf226,
CBX6, FUT1, KLF5, MRPS30, CIART, DRC1, FCHO2, NTN4, KLF3, EPS8, MET, PGM2L1, LINC01465, ITGA2, ELFN2, FTH1P3, MSMO1, FHL2, STK39, NHSL3, ELOVL6, CD9, RABL2B, SERTAD2, CMTM6,
H4C16, LZTFL1, EVPL, YWHAH-AS1, DROSHA, MAFF, MT-TD, TUBD1, NEMP2, YWHAH, SH3YL1, FAM3C, PTPRH, SP1, CAMK2N1, CPED1, UGCG, ZBTB35, ERG28, OTX1, SIX4, FERMT1, TXK, PRR34, HIVEP2,
NUP50-DT, CD47, ALDH1A3, NSUN2, PLBD1, PITPNC1, GRIN2D, DEPP1, CTDSPL, TMEM245, UNC5B, MT-TT, MKRN2OS, CCDC127, ADAM32, VCAN, SLC12A2, PRICKLE1, ATP9A, LBH, F3, PLEKHM1, TRAK1, MARCHF6, FBXW4P1,
ANO1, RHOB, IL23A, METTL25, ZNF532, IRAK2, MAGI1, DOCK9, PCDH1, ADGRA3, KITLG, EPC2, ADM2, NDFIP1, MACF1, SETD9, LOXL4, LCOR, EFCAB14-AS1, RPL37, TENT4A, M6PR, DPYD, EP300, TINAGL1,
SOWAHC, MYD88, MMAA, BCR, RPS6KB1, WWP1, ZNF223, TRIOBP, OTUD4, BRD1, ZDHHC3, GREB1L, DOCK5, OTUD1, PCSK6, KIF13B, NEK4, ICE1, TNK2, KLF3-AS1, RYK, TMEM53, PLEKHG6, ZFAND4, AIG1,
H1-0, NFE2L2, UNC93B1, CFAP69, CNOT2, TMEM267, MBOAT1, LINC00933, ITGB4, ALCAM, SERINC5, RERE, DGCR11, DAAM1, TMEM181, HPSE, CYP3A5, SPTLC2, DDX47, DNAJC21, AP1S3, NTN1, ZNF326, LOC100129046, MT-TS1,
UGGT2, DDX60, PSAT1, TTC23L, ROR1, SNORA2C, ZBED6, SPINT2, RARG, PIM1, INPP1, SIRAL2, CCNG2, GPBP1L1, GALNT1, WIPF2, ARHGAP26, FAHD2CP, PDGFC, PAPSS1, PTGER4, ASAP2, SLC12A7, ZNF146, PPP3CA,
MCTP1, MSH3, MBIP, NRP2, YBX3P1, CASP2, ARHGAP24, DAP, EXPH5, PITPNB, RAB27B, GRAMD1C, SLC1A5, BCAR3, ETFDH, SNORA41, NGEF, PDXK, RESF1, FDFT1, CEACAM1, PPP1R12A, NADK2, TMEM50A, TJP1,
RPPH1, HSD17B11, KLHL2, CIMAP2, FGD3, ARFIP1, LOC642441, MIR4271, SHROOM3, RBMS2, RBMXL1, PTOV1-AS1, S100A5, MECOM, LDLR, ERN2, STT3B, CCDC97, SGO1, DUSP6, NNT-AS1, PMEPA1, ALS2CL, PTK6, ACSL3,
LOC100506639, ATP2B4, EIF3D, C3orf62, NAT1, GBP3, VSIG10, SOX4, ELF3, POP1, KLF10, ETV6, LYPLA1, NT5C1B, ABHD2, ATF4, MAP3K5, PTP4A2, TMEM59, ETS1, ITPRID2, RNF220, SLC41A1, H2BC7, C19orf48P,
DNAH12, JMJD1C, VMP1, STEAP3, TNKS2, SLC22A5, SCAMP1, SPA17, EIF3L, TFPI, GAREM1, TM9SF3, MT-TH, IKZF2, CTSD, NFXL1, MDS2, CFAP43, NFAT5, SESTD1, MSLN, ERBIN, HDAC9, RAB5A, DNAI4,
HOXA5, CSNK1G3, DNAH2, SYTL2, GCOM1, ADIPOR2, PGCKA1, TRIM8, MYEOV, RNU2-1, RNU2-2, HEBP1, APOC1, RMRP, HERC4, SLC29A3, MYOF, GPR39, AQP3, BAIAP2L1, NEK7, SEC14L2, FBXO4, CTDSP2, DMKN,
OGFRP1, PHF5A, MT-TF, ZNF488, SHB, HNRNPUL1

Low expression (784):
SETD4, FAM156A, ATP5PO, DNAAF8, SEC24B-AS1, LOC100507462, FBXL9P, PHKG2, LOC100293704, KCNIP2-AS1, GPR155, AIFM1, HEATR3, C1orf162, CATSPERH, SMIM11, ANAPC5, ANKLE1, TENT4B, INCA1, FTO, NDUFB10, OGFOD2, VPS26C, PCAT6,
MIR1226, SCOC-AS1, ZNF586, A1BG-AS1, EIF2B1, RITA1, BABAM1, PYGM, SPTBN4, CNNM3-DT, SKIC2, PEX16, CD81, CHAF1B, MSRB1, DNPH1, MRPL34, CNEP1R1, CYLD, CCT6B, LOC399900, C1QTNF12, LOC390806, FAM222A, ZNF497,
ZNF430, FES, GPR137, CCND3, LOC100507395, HSD17B10, CD99L2, KRABD2, ZNF506, EDARADD, LOC728743, ADCY5, LOC100128288, PRRT2, LOC100272217, TIMM44, SCNN1D, HSD11B1L, FLYWCH2, TUBA8, VWCE, SLC27A5, MFAP4, PRR14, PLB1,
ZHX3, VPS33A, PRR7-AS1, CORO7-PAM16, MMP25, CHRNB1, DYRK1A, CC2D2B, VARS2, HPD, PPOX, NKAP, MORC3, ZNF738, LOC100288162, ATP6V0E2, MCTS1, LINC02693, BORCS8-MEF2B, TRAF3IP2-AS1, MTCH2, MIR3682, KCTD20, GATD3, RASA4,
TEKT4P2, KDM8, TUFM, TSSK6, CLUL1, FAM8A1, B3GAT3, ALDOA, MBLAC1, FARSA, NUDT17, ABCB9, PAOX, MTERF2, CTAGE7P, SYN1, B3GNT1, LOC654841, EPOR, ARL2BP, ATG4A, AEBP1, BGLAP, MPV17L2, FBXL22,
ATP8B5P, SYP, WHR1, SEPHS2, SRSF9, TMEM151B, PIGZ, ATP5MC1, ARMC5, TBC1D10B, PSMG1, GNMT, LOC100508329, RASIP1, ATP6V0D1, LOC100506870, BTBD6, SNORD14E, DLX2, PODNL1, COQ5, CUTA, DDR2, PTPRS, RIPOR3,
CARNS1, KCTD13, SH3BGR, PDHA1, ECT2L, MRPS6, TRAFD1, DOCK3, C6orf52, EOLA2, SRPK3, LOC100289092, PRADC1, NUBP1, DDX49, SNORA84, CD2BP2, CCHCR1, BORCS8, EMD, MYO1H, EMID1, RASL11A, LYRM9, ARL6IP4,
SNORA5C, ZNF174, LOC285819, WASH3P, DNAJA3, ZNF100, GET3, STIM1, NDUFS7, VWA5B2, BRD7, SCOC, TIMM29, MRPL4, EXT2, CFAP410, GPKOW, PYGL, HAPSTR1, SPATC1L, CDIPT, PGAM2, GFER, GRK4, CORO7,
DYNLT2, IFI27L1, HCFC2, TMEM205, DEXI, ID2-AS1, MRPL2, LOC100133331, MTCP1, NDUFS3, STX10, SHBG, LINC00539, SNORA69, DIABLO, EOLA1, ID3, TMEM263, MIR3651, VPS18, LOC100507291, ARR3, CIAO3, LOC100505564, DXO,
UBA1, SH2D3C, ZDHHC24, RRP8, ATP2A1, FAM216A, HVCN1, BSN, ITIH4, SWSAP1, ARL13A, ZNF689, ALKBH3, HPS5, CRYZL1, RIN3, WFIKKN1, TNXB, PCDH12, CES2, POLDIP2, LOC100128164, SNORD50A, COPE, SOD1,
PSMD10, MST1P2, RAP2C, SEC14L1P1, DCTN5, MPC2, YJU2B, MRPS34, ANKRD23, PDHX, LOC100507419, PDCL3P4, DCAF4, MIR3153, TECPR1, HMGN2P46, CCZ1B, CCDC124, ECE2, AMZ1, TNPO2, NUBP2, GTF2H4, IPO13, GATC,
BLTP3B, C9orf43, ZNF695, HLA-A, ST3GAL5, AANAT, RPP40, HSPA12B, HSP90AB1, LOC729162, COMMD9, ZNF101, LOC389765, KIF17, TRIM17, AFG3L2, UBL4A, KAT8, DNASE1L2, ZNF764, STX16-NPEPL1, SLC26A11, SLC25A11, ANKRD34A, MAPK3,
CIAO2B, ZNF814, CENPT, SNHG9, MLST8, LOC642852, CSF1R, LOC100653061, INO80E, FH, MED9, ZNF254, FLJ38717, LOC143666, FAM219A, HTATSF1P2, TTC3, HIRIP3, KXD1, FAM3A, PHEX, BRD2, ZNF425, VARS1, MIR4721,
USP27X-DT, PIGP, ZNF468, LRRC59, RNASEH2C, CLMP, APOBEC2, ZNF585A, PBLD, HCST, TMPRSS6, SNORD1C, SNRPC, TRAM2, GADD45GIP1, USP30-AS1, AP1M1, LMOD1, ZNF467, STRADA, ATP6V1G2, MSH5-SAPCD1, ABAT, TBX21, TPTE2P5,
MYLK3, PNPLA7, ANXA6, ZNF680, USP6, DBIL5P, PARN, LOC100289230, CLIC2, GRIP1, ARMH1, NELFE, ZC3H7A, PRR22, SGTA, AKTIP, MRPL17, APOO, TBR1, CMYA5, PDRG1, ZNF771, MIS18A, NOL7, IL6R,
AKR7A3, ADAM11, GGA2, BSCL2, SULT1A1, MIR4687, AKIP1, PRKACA, TAMALIN, ZAN, RNF216P1, NPR1, TMEM240, ACSBG2, KCTD7, RASGRF2, MYLK-AS1, RAB35, ZNF598, SYNJ1, SAMD14, FBXO31, MAPK14, MSH5, PPAN-P2RY11,
ABT1, TRIM62, MVB12B, LRRC74BNL, LINC01089, SOCS1, CDK5RAP1, IL12RB2, SCARNA15, CUL7, C21orf91, C19orf53, TAF1C, DIS3L, RBL2, TRIM39, CYCS, MYO5A, TRPC1, BLOC1S5, PIN1, DNASE1, LOC100507071, PCYOX1L, RTCA-AS1,
LOC401010, CFAP73, SHC4, PREB, MAGED2, PTPN13, PLPPR3, DAPK3, GLT8D2, DHX16, ANKRD13A, SEMA6B, HIC1, PRKAB2, USP30, DGKZ, TCHP, EFHC1, SLC25A35, ATE1OSP, ZMAT3, MUC12, POP5, PEF1, GFOD2,
LOC100506990, PSMB4, GUSBP2, SLC29A1, PPFIA4, KDM4D, SLC17A7, LOC100630923, DAPK2, TSNAXIP1, DRG2, HAUS7, PQBP1, IL16, NOTCH4, RASA4B, LSMEM1, SEPTIN4, NAA10, KDM5C, ACP5, IL11RA, LYRM2, TIMM8A, MATN1,
MRPS18B, SNORA23, CHRM4, LINC00921, DDX54, C19orf12, RNFT2, LOC100506551, LDHB, RAB11FIP3, MYLK2, SLX4, FHOD1, WDFY2, ARHGAP17, MAPRE2, FASTKD4, EPS15L1, ENO3, CDIP1, AMZ2, SOWAHD, CYP1A1, LOC100130950, KDM1B,
BTG3, FREY1, SMARCD3, CLPP, STAG3L3, RAD51D, CISH, RIBC1, HSPA13, CHCHD2, PRPS1, NRXN2, FSIP1, LAS1L, SCARB1, KIAA1614, RNF40, BNIP3, MORF4L2, GALK1, EGF, DOC2A, ZFP30, PAGR1, USE1,
SNORA1, TTC41P, BCL6B, ZNF500, MRPL28, ATP8B2, C2orf92, CHD9, ARHGAP4, LOC100507501, NUAK2, SNORD37, KCNK7, VPS4A, NQO2, MAP1A, PDP2, ACCS, COX6A1, NOS3, APLN, SEC24C, VTA1, RNF114, COG1,
PCYT1A, HCFC1R1, RNF8, CCDC22, PRR3, RRP36, RGS20, COPB1, LAGE3, BRF2, FUS, GOLGA3, LYL1, HDAC6, EFNB3, RSPH9, LINC00294, WDR24, PPAN, PDZD7, GTF2F1, PSD, RPS6KB2, LOC100129917, GDPD3,
SOS1-IT1, GK, C6orf136, WWOX, GLDC, WDR46, SH2B1, ZDBF2, GNG13, AKAP8, TRIM27, EXOSC6, ASF1A, LOC283588, BORCS6, GSPT1, ALG2, SIRT3, NECAB3, PBX2, TCF19, ZNF154, LINC01521, DRC2, ZFP69B,
HSD3B7, STX16, SNX17, SNORD94, MRS2, P2RY11, VKORC1, POLR3K, STAG3, C11orf58, ZNF674-AS1, PPT2-EGFL8, ZFPM1, TIMM13, PSMD9, RTF2, TIGD7, HDGFL2, MIR3176, NPIPB11, PALS2, CERS4, LOC653712, DEF8, TCP11L1,
SAMHD1, PCDHGB1, ZNF862, BCKDK, SMPD1, OSTM1, NUDT18, RNF10, AFAP1L1, PPP1R9B, RPGRIP1L, CATSPER2P1, TAFAZZIN, JMJD6, LOC100506844, LOC100506473, PLCH2, INKA1, RABEP2, SEC61A2, WDR13, DNAJC28, SLC35D1, LOC100289561, C1S,
ANKRD39, MED27, VBP1, SLC51A, C1QL4, ASMTL, PHACTR1, SLC7A2, WNT4, TBC1D7, RPL7L1, LRRIQ3, B4GALNT4, RPUSD1, EME1, PRKRIP1, SAPCD1, POLR2J2, ORC6, TUBB6, DCAKD, SEMA6A, SNORA13, PGS1, ZNF350,
ARHGAP31, GNAO1, SPNS1, PCDHGA5, IGFLR1, EIF2AK3, LOC100133286, ID2, PCDHGB4, TMEM59L, LINC00339, DCTPP1, FLOT1, USP7, MRPL46, LOC100129215, GNL1, SCPEP1, OSBPL11, MPP1, DLEU1, PEBP1, QPRT, RNF34, PCDHGA7,
LDHA, ZNF671, RINT1, SPATA20, SNORA71E, PCDHGB5, LOC730101, TEDC2, LOC389831, PCDHGA6, TLDC2, PCDHGC3, ELAC2, ENGASE, PCDHGA2, PSMA1, FLJ45513, TCEAL1, PCDHGB3, RNF113A, ALKBH5, ACACB, SEC24A, IDH3A, PCDHGA11,
USP14, USP16, PRMT7, PFN4, POLR2J3, ZNF525, HAUS8, CFAP298, ITGAL, LOC100507554, PAXX, PCDHGA8, HHIPL2, SNORA5B, PCDHGA12, AMDHD2, MYLK4, TRAPPC1, CCSAP, TRMT1, PCDHGA4, OAZ1, PPT2, SGSH, ATP6V0A2,
PCDHGC5, SNORD5, PCDHGC4, HEXIM2, CEND1, KIF7, ST3GAL2, ZNF599, NFATC3, NAA25, ZNF81, FAM220A, DICER1-AS1, ROBO1, PPP4R4, BAG6, COL5A2, CIB2, TFEB, EDC4, ZNF816, DNAJC6, ZNF408, PGP, DCAF15,
SLC33A2, TCTA, AFG3L1P, RANGRF, CBR1, MRPL21, IFI35, PCDHGB6, PCDHGA3
